Organism: Arabidopsis thaliana
Source: Gene Ontology annotations
Aspect: biological process
Evidence codes: IBA biological aspect of ancestor; IMP mutant phenotype

Genes annotated directly (2):
- AT2G22900 (Galactosyl transferase GMA12/MNN10 family protein): acts upstream of or within, IMP PMID:26220953 | involved in, IBA
- AT4G37690 (Galactosyl transferase GMA12/MNN10 family protein): involved in, IBA

GO term: galactomannan biosynthetic process
The chemical reactions and pathways resulting in the formation of galactomannan, a polysaccharide composed of D-galactosyl and D-mannosyl. The mannosyl units form the backbone structure (a linear main chain) with the D-galactosyl as single side units.
Identifier: GO:0051070
Synonyms: galactomannan anabolism; galactomannan biosynthesis; galactomannan formation; galactomannan synthesis
Parent terms: is a polysaccharide biosynthetic process; is a galactomannan metabolic process
